GO term: peptide amidation
Species: Homo sapiens
Database: Gene Ontology annotations
Description: The posttranslational conversion of C-terminal glycine-extended peptides to C-terminal alpha-amidated peptides. Occurs to over half of all peptide hormones to give bioactive peptides. This is a two step process catalyzed by a peptidyl-glycine alpha-hydroxylating monooxygenase and a peptidyl-alpha-hydroxyglycine alpha-amidating lyase. In some organisms, this process is catalyzed by two separate enzymes, whereas in higher organisms, one polypeptide catalyzes both reactions.
Identifier: GO:0001519
Parent terms: is a peptide modification
Aspect: biological process
Evidence codes: IDA direct assay; IEA electronic annotation; NAS non-traceable author statement

Genes annotated directly (2):
- PGLYRP2 (peptidoglycan recognition protein 2): involved in, NAS PMID:7663175
- PAM (peptidylglycine alpha-amidating monooxygenase): involved in, IDA PMID:12699694; IDA PMID:2357221; IEA
